GO term: protein localization to chromosome
Species: Caenorhabditis elegans
Database: Gene Ontology annotations
Description: Any process in which a protein is transported to, or maintained at, a specific location on a chromosome.
Identifier: GO:0034502
Synonyms: protein localisation to chromosome
Parent terms: is a protein localization to organelle
Child terms with annotated genes: protein localization to chromosome, telomeric region (1); protein localization to chromatin (8); protein localization to chromosome, centromeric region (13); protein localization to condensed chromosome (12); protein localization to site of double-strand break (1)
Aspect: biological process
Evidence codes: IMP mutant phenotype

Genes annotated directly (1):
- smo-1 (Small ubiquitin-related modifier): involved in, IMP PMID:18949042

Further genes annotated to more specific terms (23):
- bet-1 (Bromodomain-containing protein bet-1)
- bub-1 (Mitotic checkpoint serine/threonine-protein kinase bub-1)
- bub-3 (Mitotic checkpoint protein bub-3)
- cus-2 (17S U2 SnRNP complex component HTATSF1)
- czw-1 (Centromere/kinetochore protein zw10 homolog)
- F45F2.10 (ANK_REP_REGION domain-containing protein)
- fem-3 (Sex-determination protein fem-3)
- hcp-3 (Histone H3-like centromeric protein hcp-3)
- knl-1 (Outer kinetochore KNL1 complex subunit knl-1)
- knl-3 (Kinetochore NuLl)
- melo-1 (Periphilin-1 C-terminal domain-containing protein;RRM domain-containing protein)
- mrg-1 (Mortality factor related protein 1)
- mys-1 (Histone acetyltransferase Tip60 homolog)
- mys-2 (Histone acetyltransferase)
- ndc-80 (Kinetochore protein ndc-80)
- npp-10 (Nuclear pore complex protein Nup98)
- npp-2 (Nuclear pore complex protein Nup85)
- npp-5 (Nuclear pore complex protein 5)
- oma-1 (CCCH-type zinc finger protein oma-1)
- oma-2 (CCCH-type zinc finger protein oma-2)
- rod-1 (Kinetochore-associated protein rod-1)
- spdl-1 (Spindly-like protein spdl-1)
- zwl-1 (Protein zwilch homolog)
